# abnormal long lived plasma cell morphology

Organism: Mus musculus
Source: Mouse Genome Informatics, Mammalian Phenotype annotations of single-gene genotypes

any structural anomaly of a fully differentiated plasma cell that lives for years, as opposed to months, secretes immunoglobulin, and has the phenotype weakly CD19-positive, CD20-negative, CD38-negative, strongly CD138-positive, MHC Class II-negative, surface immunoglobulin-negative, IgD-negative, and strongly CXCR4-positive; the majority of these cells of this type reside in the bone marrow

Genes whose perturbation gives this phenotype (2):
- Cd84 (CD84 antigen): Cd84<tm1Pls>/Cd84<tm1Pls> PMID:20153220
- Sh2d1a (SH2 domain containing 1A): Sh2d1a<tm1Pls>/Sh2d1a<tm1Pls> PMID:20153220; Sh2d1a<tm1Pls>/Y PMID:20153220

Identifier: MP:0010084
Parent terms: is a abnormal plasma cell morphology
